# pituitary adenoma

Organism: Caenorhabditis elegans
Source: Alliance of Genome Resources disease annotations
Evidence codes: IEA electronic annotation

A pituitary gland benign neoplasm that derives from glandular epithelial cells.

Associated genes (7):
- cki-1 (Cyclin-dependent kinase inhibitor 1): implicated via orthology, IEA based on Cdkn1b (Rno)
- sdha-2 (Succinate dehydrogenase): implicated via orthology, IEA based on SDH1 (Sce)
- sdha-1 (Succinate dehydrogenase): implicated via orthology, IEA based on SDH1 (Sce)
- cki-2 (Cyclin-dependent kinase inhibitor domain-containing protein): implicated via orthology, IEA based on Cdkn1b (Rno)
- ntr-2 (Nematocin receptor 2): marker via orthology, IEA based on AVPR1B (Hsa)
- grk-2 (G protein-coupled receptor kinase 2): marker via orthology, IEA based on GRK2 (Hsa)
- ntr-1 (G-protein coupled receptors family 1 profile domain-containing protein;Nematocin receptor 1): marker via orthology, IEA based on AVPR1B (Hsa)

Further genes annotated to more specific terms (6):
- aipr-1 (AIP/AIPL N-terminal FKBP-type PPIase domain-containing protein)
- dbl-1 (Protein dbl-1)
- gsa-1 (Guanine nucleotide-binding protein G(s) subunit alpha)
- let-23 (Receptor tyrosine-protein kinase let-23;receptor protein-tyrosine kinase)
- npr-8 (G-protein coupled receptors family 1 profile domain-containing protein;putative G-protein coupled receptor npr-8)
- usp-50 (ubiquitinyl hydrolase 1)

Identifier: DOID:3829
Synonyms: adenoma of the pituitary gland; pituitary adenomas; pituitary gland adenoma
Parent terms: is a pituitary gland benign neoplasm; is a adenoma
Child terms with annotated genes: pituitary adenoma 1 (1); pituitary adenoma 3 (1); functioning pituitary adenoma (7)
